microRNA: dre-miR-125b
Species: Danio rerio
Database: miRecords validated targets

Validated targets (7):
- gtf2h1 (general transcription factor IIH subunit 1): PMID 21935352
- tp53 (tumor protein p53): PMID 21935352
- ppp1cab (protein phosphatase 1, catalytic subunit, alpha isozyme b): PMID 21935352
- Cdc25c: PMID 21935352
- hspa5 (heat shock protein family A (Hsp70) member 5): PMID 21935352
- cdkn2c (cyclin dependent kinase inhibitor 2C): PMID 21935352
- ccnc (cyclin C): PMID 21935352
